miRNA-mediated post-transcriptional gene silencing
Bos taurus, Gene Ontology annotations

A post-transcriptional gene silencing pathway in which regulatory microRNAs (miRNAs) elicit silencing of specific target genes. miRNAs are endogenous 21-24 nucleotide small RNAs processed from stem-loop RNA precursors (pre-miRNAs). Once incorporated into a RNA-induced silencing complex (RISC), miRNAs can downregulate protein production by either of two posttranscriptional mechanisms: endonucleolytic cleavage of the RNA (often mRNA) or mRNA translational repression, usually accompanied by poly-A tail shortening and subsequent degradation of the mRNA. miRNAs are present in all the animals and in plants, whereas siRNAs are present in lower animals and in plants.

Identifier: GO:0035195
Synonyms: gene silencing by microRNA; gene silencing by miRNA; microRNA-mediated gene silencing
Parent terms: is a regulatory ncRNA-mediated post-transcriptional gene silencing
Child terms with annotated genes: miRNA-mediated gene silencing by inhibition of translation (12); miRNA-mediated gene silencing by mRNA destabilization (4); pre-miRNA export from nucleus (1)
Aspect: biological process
Evidence codes: IBA biological aspect of ancestor; IDA direct assay; IEA electronic annotation; ISS sequence or structural similarity

Genes annotated directly (7):
- TNRC6A (trinucleotide repeat containing adaptor 6A): involved in, IBA; IEA
- MOV10 (Mov10 RNA helicase): involved in, ISS
- MIR124A-1 (microRNA mir-124a-1): involved in, IDA (has input PTBP1; occurs in fibroblast of pulmonary artery; negatively regulates fibroblast migration; has input PTBP1; occurs in fibroblast of pulmonary artery) PMID:24122720; IEA
- DHX9 (DExH-box helicase 9): involved in, IEA; ISS
- TNRC6B (trinucleotide repeat containing adaptor 6B): involved in, IBA
- MIR29B-2 (microRNA mir-29b-2): involved in, IDA (has input LPL; occurs in mammary gland epithelial cell; has input TDG; occurs in mammary gland epithelial cell) PMID:27854545; IEA
- EIF6 (eukaryotic translation initiation factor 6): involved in, ISS

Genes annotated directly: involved in, IEA (289):
CNOT1, LOC100616526, LOC101905136, LOC113633884, LOC132343391, MIR1-1, MIR1-2, MIR100, MIR101-1, MIR101-2, MIR10174, MIR103-1, MIR103-2, MIR105A, MIR105B, MIR106A, MIR106B, MIR107, MIR10A, MIR10B, MIR1185, MIR122, MIR1224, MIR1225, MIR1249,
MIR124A-2, MIR124B, MIR1251, MIR125A, MIR125B-1, MIR125B-2, MIR127, MIR1287, MIR129-1, MIR129-2, MIR1296, MIR1306, MIR1307, MIR130A, MIR132, MIR133A-1, MIR133A-2, MIR133B, MIR133C, MIR134, MIR135A-1, MIR135A-2, MIR135B, MIR136, MIR137,
MIR138-1, MIR138-2, MIR1388, MIR140, MIR141, MIR142, MIR143, MIR144, MIR145, MIR146A, MIR146B, MIR147, MIR148A, MIR148B, MIR149, MIR150, MIR151, MIR152, MIR154A, MIR154B, MIR154C, MIR155, MIR15A, MIR15B, MIR16A,
MIR16B, MIR17, MIR181A-1, MIR181A-2, MIR181B-2, MIR181C, MIR182, MIR183, MIR184, MIR186, MIR187, MIR188, MIR18A, MIR18B, MIR190A, MIR190B, MIR191, MIR192, MIR193A, MIR193B, MIR194-1, MIR194-2, MIR194B, MIR195, MIR196A-1,
MIR196A-2, MIR196B, MIR199A-1, MIR199A-2, MIR199B, MIR19A, MIR19B, MIR19B-2, MIR200A, MIR200B, MIR200C, MIR205, MIR206, MIR208A, MIR208B, MIR20A, MIR20B, MIR210, MIR212, MIR214, MIR215, MIR216A, MIR216B, MIR217, MIR218-1,
MIR218-2, MIR219-1, MIR219-2, MIR224, MIR23A, MIR23B, MIR24-1, MIR24-2, MIR25, MIR26A-1, MIR26A-2, MIR26B, MIR26C, MIR28, MIR296, MIR299, MIR29A, MIR29B-1, MIR29C, MIR29D, MIR29E, MIR302A, MIR302B, MIR302C, MIR302D,
MIR30A, MIR30B, MIR30C, MIR30D, MIR30E, MIR30F, MIR31, MIR3120, MIR32, MIR320A-1, MIR320A-2, MIR323, MIR323B, MIR324, MIR326, MIR328, MIR330, MIR331, MIR335, MIR338, MIR339A, MIR33A, MIR33B, MIR340, MIR342,
MIR345, MIR346, MIR34A, MIR34B, MIR34C, MIR361, MIR363, MIR367, MIR369, MIR370, MIR371, MIR374A, MIR374B, MIR375, MIR377, MIR378-1, MIR381, MIR382, MIR383, MIR409A, MIR410, MIR412, MIR423, MIR424, MIR425,
MIR431, MIR432, MIR433, MIR448, MIR449A, MIR449B, MIR449C, MIR450A-1, MIR450A-2, MIR450B, MIR451, MIR452, MIR453, MIR454, MIR455, MIR484, MIR486, MIR487A, MIR487B, MIR488, MIR489, MIR490, MIR491, MIR494, MIR496,
MIR497, MIR499, MIR500, MIR502A-1, MIR502B, MIR503, MIR504, MIR505, MIR539, MIR541, MIR542, MIR544A, MIR551A, MIR551B, MIR582, MIR592, MIR599, MIR615, MIR628, MIR631, MIR652, MIR653, MIR654, MIR655, MIR656,
MIR665, MIR668, MIR671, MIR7-1, MIR7-2, MIR708, MIR744, MIR760, MIR761, MIR764, MIR767, MIR873, MIR874, MIR875, MIR876, MIR877, MIR885, MIR9-1, MIR9-2, MIR92A-1, MIR92A-2, MIR93, MIR940, MIR96, MIR98,
MIR99A, MIR99B, MIRLET7A-1, MIRLET7A-2, MIRLET7A-3, MIRLET7B, MIRLET7C, MIRLET7D, MIRLET7E, MIRLET7F-1, MIRLET7F-2, MIRLET7G, MIRLET7I, TNRC6C

Complexes and other annotated entities (290):
- Bta-Let-7-P1c_pre stem-loop: involved in, IEA
- Bta-Let-7-P1d_pre stem-loop: involved in, IEA
- Bta-Let-7-P2a1_pre stem-loop: involved in, IEA
- Bta-Let-7-P2a2_pre stem-loop: involved in, IEA
- Bta-Let-7-P2a3_pre stem-loop: involved in, IEA
- Bta-Let-7-P2b1_pre stem-loop: involved in, IEA
- Bta-Let-7-P2b2_pre stem-loop: involved in, IEA
- Bta-Let-7-P2b3_pre stem-loop: involved in, IEA
- Bta-Let-7-P2c1_pre stem-loop: involved in, IEA
- Bta-Let-7-P2c2_pre stem-loop: involved in, IEA
- Bta-Let-7-P2c3_pre stem-loop: involved in, IEA
- bta-let-7a-2 (ENSBTAG00000029881.2): involved in, IEA
- Bta-Mir-1-P1_pre stem-loop: involved in, IEA
- Bta-Mir-1-P2_pre stem-loop: involved in, IEA
- Bta-Mir-1-P3_pre stem-loop: involved in, IEA
- Bta-Mir-10-P1b-v1_pre stem-loop: involved in, IEA
- Bta-Mir-10-P1b-v2_pre stem-loop: involved in, IEA
- Bta-Mir-10-P1c-v1_pre stem-loop: involved in, IEA
- Bta-Mir-10-P1c-v2_pre stem-loop: involved in, IEA
- Bta-Mir-10-P2c_pre stem-loop: involved in, IEA
- Bta-Mir-10-P2d_pre stem-loop: involved in, IEA
- Bta-Mir-10-P3c_pre stem-loop: involved in, IEA
- Bta-Mir-10-P3d_pre stem-loop: involved in, IEA
- Bta-Mir-101-P1-v1_pre stem-loop: involved in, IEA
- Bta-Mir-101-P1-v2_pre stem-loop: involved in, IEA
- Bta-Mir-101-P2-v1_pre stem-loop: involved in, IEA
- Bta-Mir-101-P2-v2_pre stem-loop: involved in, IEA
- Bta-Mir-103-P1_pre stem-loop: involved in, IEA
- Bta-Mir-103-P2_pre stem-loop: involved in, IEA
- Bta-Mir-103-P4_pre stem-loop: involved in, IEA
- Bta-Mir-105-P2_pre stem-loop: involved in, IEA
- bta-mir-107 (ENSBTAG00000029843.2): involved in, IEA
- Bta-Mir-122_pre stem-loop: involved in, IEA
- Bta-Mir-124-P1-v1_pre stem-loop: involved in, IEA
- Bta-Mir-124-P1-v2_pre stem-loop: involved in, IEA
- Bta-Mir-124-P2-v1_pre stem-loop: involved in, IEA
- Bta-Mir-124-P2-v2_pre stem-loop: involved in, IEA
- Bta-Mir-124-P3-v1_pre stem-loop: involved in, IEA
- Bta-Mir-124-P3-v2_pre stem-loop: involved in, IEA
- Bta-Mir-127_pre stem-loop: involved in, IEA
- Bta-Mir-129-P1_pre stem-loop: involved in, IEA
- Bta-Mir-129-P2_pre stem-loop: involved in, IEA
- Bta-Mir-130-P1c_pre stem-loop: involved in, IEA
- Bta-Mir-130-P3b_pre stem-loop: involved in, IEA
- Bta-Mir-1306_pre stem-loop: involved in, IEA
- Bta-Mir-1307_pre stem-loop: involved in, IEA
- Bta-Mir-132-P1_pre stem-loop: involved in, IEA
- Bta-Mir-132-P2_pre stem-loop: involved in, IEA
- Bta-Mir-133-P1-v2_pre stem-loop: involved in, IEA
- Bta-Mir-133-P2-v1_pre stem-loop: involved in, IEA
- Bta-Mir-133-P3-v2_pre stem-loop: involved in, IEA
- Bta-Mir-134_pre stem-loop: involved in, IEA
- Bta-Mir-135-P1_pre stem-loop: involved in, IEA
- Bta-Mir-135-P2_pre stem-loop: involved in, IEA
- Bta-Mir-135-P4_pre stem-loop: involved in, IEA
- Bta-Mir-136-v2_pre stem-loop: involved in, IEA
- Bta-Mir-137-P1-v1_pre stem-loop: involved in, IEA
- Bta-Mir-137-P1-v2_pre stem-loop: involved in, IEA
- Bta-Mir-138-P1_pre stem-loop: involved in, IEA
- Bta-Mir-138-P2_pre stem-loop: involved in, IEA
- Bta-Mir-1388_pre stem-loop: involved in, IEA
- Bta-Mir-142-P2-v3_pre stem-loop: involved in, IEA
- Bta-Mir-142-P2-v4_pre stem-loop: involved in, IEA
- Bta-Mir-143_pre stem-loop: involved in, IEA
- Bta-Mir-144-v2_pre stem-loop: involved in, IEA
- Bta-Mir-145_pre stem-loop: involved in, IEA
- Bta-Mir-146-P1_pre stem-loop: involved in, IEA
- Bta-Mir-147_pre stem-loop: involved in, IEA
- Bta-Mir-148-P1_pre stem-loop: involved in, IEA
- Bta-Mir-148-P3_pre stem-loop: involved in, IEA
- Bta-Mir-148-P4_pre stem-loop: involved in, IEA
- Bta-Mir-15-P1c_pre stem-loop: involved in, IEA
- Bta-Mir-15-P1d_pre stem-loop: involved in, IEA
- Bta-Mir-15-P2a_pre stem-loop: involved in, IEA
- Bta-Mir-15-P2b_pre stem-loop: involved in, IEA
- Bta-Mir-15-P2c_pre stem-loop: involved in, IEA
- Bta-Mir-15-P2d_pre stem-loop: involved in, IEA
- Bta-Mir-154-P14_pre stem-loop: involved in, IEA
- Bta-Mir-154-P19_pre stem-loop: involved in, IEA
- Bta-Mir-154-P21_pre stem-loop: involved in, IEA
- Bta-Mir-154-P23_pre stem-loop: involved in, IEA
- Bta-Mir-154-P24_pre stem-loop: involved in, IEA
- Bta-Mir-154-P26_pre stem-loop: involved in, IEA
- Bta-Mir-154-P27_pre stem-loop: involved in, IEA
- Bta-Mir-154-P28_pre stem-loop: involved in, IEA
- Bta-Mir-154-P29_pre stem-loop: involved in, IEA
- Bta-Mir-154-P3-v1_pre stem-loop: involved in, IEA
- Bta-Mir-154-P3-v2_pre stem-loop: involved in, IEA
- Bta-Mir-154-P32_pre stem-loop: involved in, IEA
- Bta-Mir-154-P33_pre stem-loop: involved in, IEA
- Bta-Mir-154-P35_pre stem-loop: involved in, IEA
- Bta-Mir-154-P6a-v2_pre stem-loop: involved in, IEA
- Bta-Mir-154-P9_pre stem-loop: involved in, IEA
- Bta-Mir-155_pre stem-loop: involved in, IEA
- Bta-Mir-17-P1a_pre stem-loop: involved in, IEA
- Bta-Mir-17-P1c_pre stem-loop: involved in, IEA
- Bta-Mir-17-P1d_pre stem-loop: involved in, IEA
- Bta-Mir-17-P2a_pre stem-loop: involved in, IEA
- Bta-Mir-17-P2c_pre stem-loop: involved in, IEA
- Bta-Mir-17-P4a_pre stem-loop: involved in, IEA
- Bta-Mir-17-P4c_pre stem-loop: involved in, IEA
- Bta-Mir-17-P4d_pre stem-loop: involved in, IEA
- Bta-Mir-181-P1a_pre stem-loop: involved in, IEA
- Bta-Mir-181-P1b_pre stem-loop: involved in, IEA
- Bta-Mir-181-P1c_pre stem-loop: involved in, IEA
- Bta-Mir-184_pre stem-loop: involved in, IEA
- Bta-Mir-187_pre stem-loop: involved in, IEA
- Bta-Mir-19-P1a_pre stem-loop: involved in, IEA
- Bta-Mir-19-P2a_pre stem-loop: involved in, IEA
- Bta-Mir-19-P2c_pre stem-loop: involved in, IEA
- Bta-Mir-191_pre stem-loop: involved in, IEA
- Bta-Mir-192-P2_pre stem-loop: involved in, IEA
- Bta-Mir-192-P4_pre stem-loop: involved in, IEA
- Bta-Mir-193-P1a_pre stem-loop: involved in, IEA
- Bta-Mir-194-P2_pre stem-loop: involved in, IEA
- Bta-Mir-194-P4_pre stem-loop: involved in, IEA
- Bta-Mir-199-P1-v2_pre stem-loop: involved in, IEA
- Bta-Mir-199-P2-v3_pre stem-loop: involved in, IEA
- Bta-Mir-199-P3-v2_pre stem-loop: involved in, IEA
- bta-mir-199a-1 (ENSBTAG00000029931.2): involved in, IEA
- Bta-Mir-203-v1_pre stem-loop: involved in, IEA
- Bta-Mir-205-P4_pre stem-loop: involved in, IEA
- Bta-Mir-208-P1-v1_pre stem-loop: involved in, IEA
- Bta-Mir-208-P2_pre stem-loop: involved in, IEA
- Bta-Mir-210_pre stem-loop: involved in, IEA
- bta-mir-214 (ENSBTAG00000029886.2): involved in, IEA
- Bta-Mir-214-v1_pre stem-loop: involved in, IEA
- Bta-Mir-218-P2_pre stem-loop: involved in, IEA
- Bta-Mir-218-P4_pre stem-loop: involved in, IEA
- Bta-Mir-219-P2-as_pre stem-loop: involved in, IEA
- Bta-Mir-219-P2_pre stem-loop: involved in, IEA
- Bta-Mir-224_pre stem-loop: involved in, IEA
- Bta-Mir-23-P3_pre stem-loop: involved in, IEA
- Bta-Mir-24-P2_pre stem-loop: involved in, IEA
- Bta-Mir-24-P3_pre stem-loop: involved in, IEA
- Bta-Mir-26-P1_pre stem-loop: involved in, IEA
- Bta-Mir-26-P2_pre stem-loop: involved in, IEA
- Bta-Mir-26-P4_pre stem-loop: involved in, IEA
- Bta-Mir-29-P1b-v1_pre stem-loop: involved in, IEA
- Bta-Mir-29-P1b-v2_pre stem-loop: involved in, IEA
- Bta-Mir-29-P1d7-v1_pre stem-loop: involved in, IEA
- Bta-Mir-29-P1d7-v2_pre stem-loop: involved in, IEA
- Bta-Mir-29-P2b_pre stem-loop: involved in, IEA
- Bta-Mir-29-P2d7_pre stem-loop: involved in, IEA
- Bta-Mir-29-P2d8_pre stem-loop: involved in, IEA
- bta-mir-29b-1 (ENSBTAG00000029980.2): involved in, IEA
- Bta-Mir-30-P1a_pre stem-loop: involved in, IEA
- Bta-Mir-30-P1b_pre stem-loop: involved in, IEA
- Bta-Mir-30-P1d_pre stem-loop: involved in, IEA
- Bta-Mir-30-P2a_pre stem-loop: involved in, IEA
- Bta-Mir-30-P2b_pre stem-loop: involved in, IEA
- Bta-Mir-30-P2d_pre stem-loop: involved in, IEA
- Bta-Mir-320-P1d_pre stem-loop: involved in, IEA
- bta-mir-324 (ENSBTAG00000029812.2): involved in, IEA
- Bta-Mir-324_pre stem-loop: involved in, IEA
- bta-mir-326 (ENSBTAG00000029833.2): involved in, IEA
- Bta-Mir-326_pre stem-loop: involved in, IEA
- Bta-Mir-328_pre stem-loop: involved in, IEA
- Bta-Mir-32_pre stem-loop: involved in, IEA
- Bta-Mir-33-P1_pre stem-loop: involved in, IEA
- Bta-Mir-33-P3_pre stem-loop: involved in, IEA
- Bta-Mir-330-v1_pre stem-loop: involved in, IEA
- Bta-Mir-335_pre stem-loop: involved in, IEA
- Bta-Mir-338-P2-as_pre stem-loop: involved in, IEA
- Bta-Mir-338-P2_pre stem-loop: involved in, IEA
- Bta-Mir-34-P1_pre stem-loop: involved in, IEA
- Bta-Mir-34-P3b_pre stem-loop: involved in, IEA
- Bta-Mir-34-P3c_pre stem-loop: involved in, IEA
- Bta-Mir-342_pre stem-loop: involved in, IEA
- Bta-Mir-345_pre stem-loop: involved in, IEA
- bta-mir-3604-1 (ENSBTAG00000029890.4): involved in, IEA
- Bta-Mir-361-v1_pre stem-loop: involved in, IEA
- Bta-Mir-361-v2_pre stem-loop: involved in, IEA
- Bta-Mir-362-P3a-v1_pre stem-loop: involved in, IEA
- Bta-Mir-362-P3b-v1_pre stem-loop: involved in, IEA
- Bta-Mir-375_pre stem-loop: involved in, IEA
- Bta-Mir-378_pre stem-loop: involved in, IEA
- Bta-Mir-383-v1_pre stem-loop: involved in, IEA
- Bta-Mir-383-v2_pre stem-loop: involved in, IEA
- Bta-Mir-423_pre stem-loop: involved in, IEA
- Bta-Mir-425_pre stem-loop: involved in, IEA
- Bta-Mir-430-P1_pre stem-loop: involved in, IEA
- Bta-Mir-430-P2_pre stem-loop: involved in, IEA
- Bta-Mir-430-P3_pre stem-loop: involved in, IEA
- Bta-Mir-430-P4_pre stem-loop: involved in, IEA
- Bta-Mir-432_pre stem-loop: involved in, IEA
- Bta-Mir-433_pre stem-loop: involved in, IEA
- Bta-Mir-450-P1_pre stem-loop: involved in, IEA
- Bta-Mir-450-P2_pre stem-loop: involved in, IEA
- Bta-Mir-451_pre stem-loop: involved in, IEA
- Bta-Mir-455-v1_pre stem-loop: involved in, IEA
- Bta-Mir-455-v2_pre stem-loop: involved in, IEA
- Bta-Mir-459_pre stem-loop: involved in, IEA
- Bta-Mir-486_pre stem-loop: involved in, IEA
- Bta-Mir-491_pre stem-loop: involved in, IEA
- Bta-Mir-499_pre stem-loop: involved in, IEA
- Bta-Mir-504-v1_pre stem-loop: involved in, IEA
- Bta-Mir-504-v2_pre stem-loop: involved in, IEA
- Bta-Mir-505-v1_pre stem-loop: involved in, IEA
- Bta-Mir-541_pre stem-loop: involved in, IEA
- Bta-Mir-542_pre stem-loop: involved in, IEA
- Bta-Mir-551-P2_pre stem-loop: involved in, IEA
- Bta-Mir-599_pre stem-loop: involved in, IEA
- Bta-Mir-615_pre stem-loop: involved in, IEA
- Bta-Mir-628_pre stem-loop: involved in, IEA
- Bta-Mir-671_pre stem-loop: involved in, IEA
- Bta-Mir-760_pre stem-loop: involved in, IEA
- Bta-Mir-8-P1a_pre stem-loop: involved in, IEA
- Bta-Mir-8-P1b_pre stem-loop: involved in, IEA
- Bta-Mir-8-P2a_pre stem-loop: involved in, IEA
- Bta-Mir-8-P2b_pre stem-loop: involved in, IEA
- Bta-Mir-877_pre stem-loop: involved in, IEA
- Bta-Mir-885_pre stem-loop: involved in, IEA
- Bta-Mir-9-P1_pre stem-loop: involved in, IEA
- Bta-Mir-9-P2_pre stem-loop: involved in, IEA
- Bta-Mir-9-P3_pre stem-loop: involved in, IEA
- Bta-Mir-92-P1a_pre stem-loop: involved in, IEA
- Bta-Mir-92-P1c_pre stem-loop: involved in, IEA
- Bta-Mir-92-P2a_pre stem-loop: involved in, IEA
- Bta-Mir-92-P2d_pre stem-loop: involved in, IEA
- Bta-Mir-96-P1_pre stem-loop: involved in, IEA
- Bta-Mir-96-P2_pre stem-loop: involved in, IEA
- Bta-Mir-96-P3-v1_pre stem-loop: involved in, IEA
- Bta-Mir-96-P3-v2_pre stem-loop: involved in, IEA
- bta-mir-99a (ENSBTAG00000029768.2): involved in, IEA
- lncRNA (ENSBTAG00000050297.1): involved in, IEA
- lncRNA (ENSBTAG00000050626.1): involved in, IEA
- lncRNA (ENSBTAG00000052369.1): involved in, IEA
- lncRNA (ENSBTAG00000053457.2): involved in, IEA
- lncRNA (ENSBTAG00000058277.1): involved in, IEA
- lncRNA (ENSBTAG00000060344.1): involved in, IEA
- lncRNA (ENSBTAG00000063375.1): involved in, IEA
- lncRNA (ENSBTAG00000064207.1): involved in, IEA
- lncRNA (ENSBTAG00000064787.1): involved in, IEA
- lncRNA (ENSBTAG00000065396.1): involved in, IEA
- lncRNA (ENSBTAG00000065774.1): involved in, IEA
- lncRNA (ENSBTAG00000066505.1): involved in, IEA
- lncRNA (ENSBTAG00000067147.1): involved in, IEA
- lncRNA (ENSBTAG00000069019.1): involved in, IEA
- lncRNA (ENSBTAG00000069516.1): involved in, IEA
- long non-coding RNA NONBTAT015036.2: involved in, IEA
- long non-coding RNA NONBTAT023721.2: involved in, IEA
- microRNA 101-2 (ENSBTAG00000029932.2): involved in, IEA
- microRNA 183 (ENSBTAG00000029762.2): involved in, IEA
- microRNA 200b (ENSBTAG00000030062.2): involved in, IEA
- microRNA 203b (ENSBTAG00000054619.1): involved in, IEA
- microRNA 29a (ENSBTAG00000029884.3): involved in, IEA
- microRNA 29a (ENSBTAG00000029884.4): involved in, IEA
- microRNA 3074 (ENSBTAG00000029954.3): involved in, IEA
- microRNA 30e (ENSBTAG00000029871.2): involved in, IEA
- microRNA 346 (ENSBTAG00000029842.2): involved in, IEA
- microRNA 542 (ENSBTAG00000030024.4): involved in, IEA
- microRNA 7-1 (ENSBTAG00000029909.2): involved in, IEA
- microRNA bta-mir-1197 precursor: involved in, IEA
- microRNA bta-mir-148c precursor: involved in, IEA
- microRNA bta-mir-148d precursor: involved in, IEA
- microRNA bta-mir-191b precursor: involved in, IEA
- microRNA bta-mir-219b precursor: involved in, IEA
- microRNA bta-mir-299 precursor (bta-mir-299-2): involved in, IEA
- microRNA bta-mir-3065 precursor: involved in, IEA
- microRNA bta-mir-329a precursor: involved in, IEA
- microRNA bta-mir-329b precursor: involved in, IEA
- microRNA bta-mir-3578 precursor: involved in, IEA
- microRNA bta-mir-3596 precursor: involved in, IEA
- microRNA bta-mir-3601 precursor: involved in, IEA
- microRNA bta-mir-3604 precursor (bta-mir-3604-1): involved in, IEA
- microRNA bta-mir-3604 precursor (bta-mir-3604-2): involved in, IEA
- microRNA bta-mir-362 precursor: involved in, IEA
- microRNA bta-mir-376a precursor: involved in, IEA
- microRNA bta-mir-376b precursor: involved in, IEA
- microRNA bta-mir-376c precursor: involved in, IEA
- microRNA bta-mir-376d precursor: involved in, IEA
- microRNA bta-mir-376e precursor: involved in, IEA
- microRNA bta-mir-409b precursor: involved in, IEA
- microRNA bta-mir-411a precursor: involved in, IEA
- microRNA bta-mir-485 precursor: involved in, IEA
- microRNA bta-mir-495 precursor: involved in, IEA
- microRNA bta-mir-532 precursor: involved in, IEA
- microRNA bta-mir-543 precursor: involved in, IEA
- microRNA let-7c (ENSBTAG00000029912.2): involved in, IEA
- microRNA let-7i (ENSBTAG00000029994.2): involved in, IEA
- miRNA (ENSBTAG00000029864.2, ENSBTAG00000049885.1): involved in, IEA
- miRNA (ENSBTAG00000030105.2): involved in, IEA
- miRNA (ENSBTAG00000036381.2): involved in, IEA
- miRNA (ENSBTAG00000038423.3): involved in, IEA
- miRNA (ENSBTAG00000039219.2): involved in, IEA
- miRNA (ENSBTAG00000045718.2): involved in, IEA
- miRNA (ENSBTAG00000046428.2): involved in, IEA
- partial LINC24061-V1: involved in, IEA
- PEG11 antisense RNA (PEG11AS): involved in, IEA

Further genes annotated to more specific terms (12):
- AJUBA (ajuba LIM protein)
- AGO3 (argonaute RISC catalytic component 3)
- WTIP (WT1 interacting protein)
- AGO2 (argonaute RISC catalytic component 2)
- CNOT7 (CCR4-NOT transcription complex subunit 7)
- TRIM71 (tripartite motif containing 71)
- RBM4 (RNA binding motif protein 4)
- LIMD1 (LIM domain containing 1)
- AGO4 (argonaute RISC component 4)
- ZFP36 (ZFP36 ring finger protein)
- XPO5 (exportin 5)
- EIF4G1 (eukaryotic translation initiation factor 4 gamma 1)
